Set: hsa-miR-2861
Species: Homo sapiens
Database: Harmonizome dataset TargetScan Predicted Nonconserved microRNA Targets
Link: http://www.targetscan.org/cgi-bin/targetscan/vert_70/targetscan.cgi?mirg=hsa-miR-2861
Set type: microRNA
Association: target gene-microRNA associations predicted using nonconserved miRNA seed sequences
Measurement: association by computational motif search

Genes (522):
SLC47A1, USP19, RAB14, ZNF469, ALOX15B, C15orf40, POP5, LTA, COASY, MAEL, FADS1, ATE1, FXR2, COX20, MTHFD1, MAP3K6, CRYAB, TTC16, TXNIP, CCSER2, SLC46A1, CCDC59, MAGEA11, EPS8L2, CAMSAP1,
FABP3, TNFAIP8L2-SCNM1, TRMT10A, CAND2, FMO4, SCNM1, MBL2, DPYSL4, ANKRD24, PLIN5, ERLN, UEVLD, PPIB, MIIP, IFIT3, TNS3, PUSL1, SYNJ2BP-COX16, COX16, DNMT3A, ELAC1, GLOD5, DIPK2B, MYO7A, MYH15,
UBE2F, SLIT1, NUDT2, ADAP2, TNFRSF10C, SNRNP40, SLC25A45, MRPL28, GSTT1, RSPO1, LAMC2, NDOR1, KRTAP4-11, ZNF823, SSTR3, LGALS9, TMC4, TMEM201, VCX, MXD4, NDUFAF4, LTAP1, SNAPC5, MRM1, DOC2A,
PPP6R1, ANKRD23, IL17RA, EPS8L3, BAIAP3, TCEAL3, BATF, TCEAL6, PHKG2, ENTREP2, GPNMB, GANC, POLR2D, VCX3A, ZMYM3, C10orf67, PLEKHA7, MTMR3, KDM4C, LGALS9C, LGALS9B, DCTN5, ILDR2, OVOL1, OTOP2,
VCX3B, FCRL4, TRAFD1, LY6E, ELAPOR2, DHX58, SOBP, CLBA1, PML, FSAF1, SEC22B, PPAN-P2RY11, NHEJ1, NCR3, MGLL, SAMD7, GP1BB, CEACAM19, ADIG, VANGL2, KRT2, C17orf100, SPTBN5, CCDC87, TMEM128,
ANKRD16, SLC22A7, KIAA1755, SALL3, NOC3L, GAS7, SEMA4G, SYCE1, DBNDD2, GPSM1, BMP1, ARAP2, P2RY11, WNK2, ADAMTSL4, C16orf82, NUMB, CAP2, AKNA, HOXA7, ACVR1C, SSH3, INTS6, OTOF, FRMD1,
RAMP1, RPUSD1, MYNN, PRCD, PDXP, SPINT1, MATK, CBFA2T3, KAZN, ATG13, MARCHF2, SPG7, PSD2, GNB3, PKP1, SLC29A3, KLK4, L1CAM, HS3ST4, NRIP2, EMX1, SRRM4, TRIM50, AARSD1, C15orf62,
FMNL3, ZDHHC12, PIK3R6, CNN1, ZNF710, TLR8, DGCR6, HTR1D, CENPM, CNTN2, FLT4, CIMIP5, SLC25A27, CCDC74B, KRT86, INF2, COQ10A, GIPR, CLN3, SHC1, CCNP, ANGPTL4, TNS2, SLC52A1, CCDC74A,
AFAP1, TMEM101, SOX12, C8orf33, COQ7, GIPC1, TPRA1, PRSS53, CDPF1, CLN6, ABCF1, SCAMP4, RABL6, DDX11, UBE4B, NPTXR, FAM185A, RUFY3, DLX4, BCL6B, ITGA3, PLLP, ARVCF, EMID1, FBXW9,
CORO1B, LEMD2, SLC43A2, B3GALT4, LAMC3, B3GAT3, SLC6A17, CFAP74, CBARP, DGCR6L, FYCO1, GPS1, TSPAN2, ZXDC, N4BP2L1, SHISA9, NHERF4, ITGA11, SLC9A8, SACK1A, TCOF1, ATP2C2, SEMA3F, EFEMP2, KNCN,
GPRC5C, UROS, GLYAT, ZNF251, PDE6G, ARHGEF40, GSG1L, PTPRC, CARINH, COX6B2, RNPEPL1, LTB4R2, RSPO4, TSPOAP1, TAOK2, MRPL4, HMGA1, TLX1, KAT5, YKT6, NYAP1, ZCCHC3, BBS1, EGFR, INO80D,
POLR2J3, ANKRD10, AMACR, SPATA33, LDLR, MXD3, KLHL18, SBK1, TULP4, GNB5, FIBCD1, PLXNA4, SPDEF, MAP4, LY9, ATP1A3, C1orf159, COMT, FAM161B, POFUT2, PAX2, DND1, TBL2, EMILIN3, NOTCH4,
INTS1, SIN3B, LOC100130705, MMD2, SEC14L5, SYT10, MAPK8IP3, DLG5, MRPS35, SNN, POLA2, BNIP5, PPIE, CNR2, SLC52A3, BTBD2, SPPL3, GTPBP1, A4GALT, MANBAL, SMYD1, CHST5, DIO2, RAX, FNDC5,
GGA3, STARD8, CSRNP1, ADRA2A, PHLDA3, CD248, CNP, DBN1, ZNF598, PLEKHF1, IL16, CCDC149, PALM2AKAP2, ARPIN-AP3S2, TRIM11, ESRP2, CHRNE, NACC1, PDGFRB, SLC19A4P, LDLRAD4, CLCN6, AP3S2, C5orf22, TNFRSF8,
ANKS3, PVRIG, TPM3, MDFI, STARD10, ATP8B2, CYBC1, CAPN13, CHD5, CLCN7, TMPRSS6, PLA2G2F, ARL8A, PEX14, CENPBD1P, GRID2IP, LZTR1, NOL3, SYTL5, KIF1A, KCTD15, TAB1, RAB11FIP3, ANKRD33B, SLC22A12,
RAB4B, NUBP2, PVR, OSM, EPGN, HDAC4, ECE1, NT5C, PDE2A, TMEM86B, PRKAB2, NCOA5, CACNA1D, ARSA, SBF1, DUSP9, NR2F2, ZG16, HOXA11, PHACTR1, SAPCD2, FUT4, LOXL3, PPM1F, PDZD4,
PLA2G4E, MKNK2, TBC1D2B, TBC1D20, PDCD1, TSPAN18, NKAIN1, ADGRB1, ZNF33A, MTRNR2L4, ALDH5A1, SORCS2, SLC25A34, NDEL1, MTRNR2L8, SCRT2, ALPL, TEP1, MTRNR2L5, HR, PANX1, PHLDB1, UNC5A, KCTD2, PRXL2B,
UQCR11, SLFN13, ZBED4, COLEC10, PITX1, WIPI2, TMEM120B, URGCP, SLC35E1, GRM2, DCLK1, HBEGF, GPA33, BAG1, RHPN2, OLFML3, TRIM14, CCNF, CCND1, GPAT4, LOC728392, GPER1, MTG2, CHMP6, MTRNR2L3,
CYTH4, AK3, MTRNR2L10, FXYD6, MRTFB, UVRAG, NDUFB7, KAT8, KCNQ1, STS, SYT7, KLHDC7B, KHK, SLC25A25, WASF2, PPP1R13B, SSTR5, ZFP36L1, HDAC2, DIAPH1, ATRN, ENOX2, ZNF785, TMEM105, SEC14L4,
MPV17L, ARHGEF4, PIK3CD, TBC1D16, MRAP, OAZ2, CROCC, THUMPD2, BATF2, RPTOR, NKX2-2, F2RL2, GFER, ZNF792, RRP7A, ZNF488, CHD2, PTPRS, B3GALNT1, MYL4, BRPF3, PHACTR4, EFHD2, GREB1, ZBP1,
ATF1, PI3, TNRC18, LMO4, UNC119B, TMEM174, PDE7A, PTPA, MPPED1, SMYD5, PEDS1-UBE2V1, SF3A1, TVP23C, TVP23A, NSUN5, UBE2V1, ZNF322P1, ANKRD28, CTNNBIP1, HPCAL4, LOC253044, PPCS
